# Golgi cisterna

Organism: Sus scrofa
Source: Gene Ontology annotations
Aspect: cellular component
Evidence codes: IBA biological aspect of ancestor; IEA electronic annotation; ISS sequence or structural similarity

Any of the thin, flattened membrane-bounded compartments that form the central portion of the Golgi complex.

Genes annotated directly (7):
- GGTA1 (glycoprotein alpha-galactosyltransferase 1): located in, ISS
- GCNT1 (glucosaminyl (N-acetyl) transferase 1): located in, IEA
- GOLGA5 (golgin A5): is active in, IBA | located in, IEA
- STX16 (syntaxin 16): located in, IEA
- RAB30 (RAB30, member RAS oncogene family): is active in, IBA | located in, IEA
- LYSET (lysosomal enzyme trafficking factor): located in, IEA
- RAB34 (RAB34, member RAS oncogene family): is active in, IBA

Further genes annotated to more specific terms (62):
RAB21, B4GALT3, FUT2B, SLC30A5, PSENEN, GOSR1, B4GALT6, CSGALNACT2, NECAB3, LOC100517735, GAL3ST2, GPHRA, SAR1B, HID1, B4GALT7, LOC100525311, INPP5E, ST3GAL2, GOLGA2, B4GALNT4, GALNT1, SAR1A, ST6GAL1, B4GALT1, ST3GAL1,
ST6GAL2, LOC100513844, GAL3ST4, YIPF6, LOC397380, CHPF, SORT1, GALNT2, SGMS1, FUT2, GOLT1A, CHSY3, CHSY1, CHPF2, B4GALNT3, TMEM115, ATP2C1, GOLPH3L, GAL3ST3, NSG1, B3GALT6, UXS1, FUT7, A0A287AN73, B4GALT2,
SCFD1, GALNT13, TMEM87B, CSGALNACT1, HACE1, ST3GAL4, FUT9, FUT1, MOB4, B4GALT5, FUT4, FUT8

Identifier: GO:0031985
Synonyms: Golgi apparatus cisterna
Parent terms: is a Golgi apparatus subcompartment; part of Golgi stack
Child terms with annotated genes: Golgi cis cisterna (4); Golgi trans cisterna (4); Golgi medial cisterna (5); Golgi cisterna membrane (57)
